spinal cord development
Gallus gallus, Gene Ontology annotations

The process whose specific outcome is the progression of the spinal cord over time, from its formation to the mature structure. The spinal cord primarily conducts sensory and motor nerve impulses between the brain and the peripheral nervous tissues.

Identifier: GO:0021510
Parent terms: is a animal gross anatomical part developmental process; part of central nervous system development
Child terms with annotated genes: spinal cord patterning (7); cell differentiation in spinal cord (13); dorsal spinal cord development (7); ventral spinal cord development (17)
Aspect: biological process
Evidence codes: IEA electronic annotation; IMP mutant phenotype

Genes annotated directly (1):
- ZIC1 (Zic family member 1): involved in, IMP PMID:11944941; IEA

Genes annotated directly: involved in, IEA (9):
ZPR1, VIT, SOX12, A0A8V0XY91, FOXB1, DLL1, LHX1, PKD1, SOX11

Further genes annotated to more specific terms (26):
ALDH1A2, ASCL1, CHRD, DAAM2, DAB1, DLL4, DRAXIN, FOXN4, FOXP1, GDNF, LEUTX, LHX5, LHX9, LMO4, LRP8, MNR2, MNX1, PAX6, PROX1, RELN, SHH, SMAD6, SMO, TBX20, VLDLR,
VSTM5
